# Klatskin's tumor

Organism: Homo sapiens
Source: Rat Genome Database disease ontology annotations
Evidence codes: IAGP association of genotype and phenotype

An intrahepatic cholangiocarcinoma arising near or at the confluence of the right and left hepatic ducts.

Genes annotated directly (6):
- APC (APC regulator of Wnt signaling pathway): IAGP from ClinVar PMID:25741868
- ARID1A (AT-rich interaction domain 1A): disease progression, IAGP PMID:33387086
- GATA6 (GATA binding protein 6): sexual dimorphism, IAGP PMID:33387086
- KMT2C (lysine methyltransferase 2C): onset, IAGP PMID:33387086
- KRAS (KRas proto-oncogene, GTPase): disease progression, IAGP PMID:33387086
- PREX2 (phosphatidylinositol-3,4,5-trisphosphate dependent Rac exchange factor 2): sexual dimorphism, IAGP PMID:33387086

Identifier: DOID:4927
Synonyms: hilar cholangiocarcinoma; hilar cholangiocarcinomas; hilar cholangiocellular carcinoma; Klatskin's tumour; Klatskins tumor; Klatskin tumor
Parent terms: is a intrahepatic cholangiocarcinoma
